# negative regulation of keratinocyte migration

Organism: Homo sapiens
Source: Gene Ontology annotations
Aspect: biological process
Evidence codes: IMP mutant phenotype; ISS sequence or structural similarity

Any process that stops, prevents, or reduces the frequency, rate or extent of keratinocyte migration.

Genes annotated directly (2):
- EPPK1 (epiplakin 1): involved in, ISS
- PTEN (phosphatase and tensin homolog): involved in, IMP (part of cellular response to electrical stimulus) PMID:27919618

Identifier: GO:0051548
Synonyms: down regulation of keratinocyte migration; down-regulation of keratinocyte migration; downregulation of keratinocyte migration
Parent terms: is a negative regulation of epithelial cell migration; is a regulation of keratinocyte migration
Regulates: negatively regulates keratinocyte migration
